GO term: alanine transmembrane transporter activity
Species: Canis lupus familiaris
Database: Gene Ontology annotations
Description: Enables the transfer of alanine from one side of a membrane to the other. Alanine is 2-aminopropanoic acid.
Identifier: GO:0022858
Parent terms: is a neutral L-amino acid transmembrane transporter activity; is a carboxylic acid transmembrane transporter activity
Child terms with annotated genes: L-alanine transmembrane transporter activity (8); alanine:sodium symporter activity (2)
Aspect: molecular function
Evidence codes: IBA biological aspect of ancestor; IEA electronic annotation

Genes annotated directly (2):
- SLC6A14 (solute carrier family 6 member 14): enables, IBA; IEA
- SLC6A6 (solute carrier family 6 member 6): enables, IEA

Further genes annotated to more specific terms (10):
- SFXN1 (sideroflexin 1)
- SLC1A4 (solute carrier family 1 member 4)
- SLC36A1 (solute carrier family 36 member 1)
- SLC36A2 (solute carrier family 36 member 2)
- SLC36A4 (solute carrier family 36 member 4)
- SLC38A3 (solute carrier family 38 member 3)
- SLC38A4 (solute carrier family 38 member 4)
- SLC38A7 (solute carrier family 38 member 7)
- SLC3A2 (solute carrier family 3 member 2)
- SLC7A8 (solute carrier family 7 member 8)
